Organism: Mus musculus
Source: Gene Ontology annotations
Aspect: biological process
Evidence codes: IDA direct assay

Genes annotated directly (1):
- Trp53inp1 (transformation related protein 53 inducible nuclear protein 1): acts upstream of or within, IDA PMID:11557757

GO term: cellular response to methyl methanesulfonate
Any process that results in a change in state or activity of a cell (in terms of movement, secretion, enzyme production, gene expression, etc.) as a result of a methyl methanesulfonate (MMS) stimulus.
Identifier: GO:0072703
Synonyms: cellular response to MMS
Parent terms: is a response to methyl methanesulfonate; is a cellular response to oxygen-containing compound
